SNORA51 (Homo sapiens): relations recorded in curated interaction databases

SNORA51 interacts with RNA28S5 (IntAct) [PMID 27184079].